# HUH7 LIVER TenPx06

Organism: Homo sapiens
Source: Enrichr library CCLE Proteomics 2020
Set type: proteins with high abundance in a cell line or tissue by mass spectrometry
Resource: https://portals.broadinstitute.org/ccle

Genes (422):
ST6GAL1, SKP2, GAS2L3, MPC2, GAMT, ADGRA3, VPS54, CYP2J2, EIF4A1, SERPING1, ZNF444, LZTS3, COL2A1, KIF1C, ATP7B, RBP2, AGT, FURIN, DPP3, SMPDL3B, GLUD2, STRN3, C5, XYLB, MCC,
ZSWIM9, NID1, LIPC, HMGCR, PRKD1, APOC1, KDM2B, NBEAL1, CCS, LARGE2, RAB1B, TRIM24, DYNC1LI1, ABHD3, RAB8B, IGF2BP1, SLC22A9, KIF21A, CCL20, A2M, CORO1B, AURKB, PGM3, GGCX, SREBF2,
ACSM2B, SCAP, RHOU, SPAG5, GPC3, NUBPL, CEP76, SLC10A7, SERPIND1, CTAG2, TCAF1, DMGDH, CEP78, SEMA4G, HP, ELMOD2, FLRT3, SESN3, OSBP, DMD, PCOLCE2, RPS15, ABHD2, DIPK1B, ULK1,
FGFR4, ATP2B2, TMEM97, ANGPTL3, ACVR2A, SCYL2, SPINK1, MYO1A, ARHGEF10L, UPF1, USH2A, SLC67A2, ZNF594, APOA2, AHCY, MOV10, TF, ZBED4, TSPYL2, SCARB1, DKK1, PCYT2, FGA, NR2F6, STK36,
HTT, OGG1, GNPAT, RAB43, IPO4, PAH, RPS6KA6, UNG, ACSL4, TMEM109, CP, TAB1, CNOT1, ARID3B, ORM1, CHST12, IQSEC2, PEX13, SHH, ACSS3, DIXDC1, SLC31A1, DHCR7, MDK, ASPM,
TMEM135, ARHGAP5, MVK, RPS6KA3, AIP, LMBRD1, NYNRIN, ACADSB, TRIM71, ADCY10, ESPL1, TEDC1, HMGCS1, FAM151A, PLA2G12B, MAST4, CDC42EP1, AHSG, ASAP3, IGSF1, CNTRL, SARDH, CASTOR2, CLUH, LAPTM4B,
ZNF518A, B3GALNT2, H2AB2, SLC43A2, PPP6R3, ANKRD30A, CYP51A1, HNF4A, SEC24A, DDC, FGG, CCT2, SHANK2, MFAP3L, IQSEC1, PLEKHJ1, SULT2A1, ABCB11, GJB1, TMEM131L, CNOT9, TMX2, GANAB, MT1L, ZCCHC4,
HAVCR1, ELOVL2, SMYD4, FBXL12, TTR, MTTP, EEF1G, SPTBN1, RAD9A, DNMT3B, SH3TC1, SMIM19, SLC43A1, C10orf71, CREB3L2, EIF4A2, ELP1, CCDC167, HSD17B11, CFH, PRDM10, SERPINF2, HELLS, LRP5, APOA1,
AMBP, FADS2, MAST3, MIA2, MTARC2, CD7, AFP, B3GNT1, APOB, SERPINA2, FASN, TRHDE, KIAA0586, LRIG3, SLC7A2, STAC3, MASP1, ARSB, ZBTB5, ANKRD46, GBA2, THBS4, TRANK1, CLRN3, DHCR24,
ABCC6, FGB, CDO1, ZNF557, SERPINA1, ACOX2, TSHZ2, SLC35D1, MYL4, CCNB1, DLAT, MAPK1, AKAP10, PLIN2, REEP6, SCFD1, ADH7, GSTA5, GRB14, FADS1, IL36G, ANKRD31, ASGR1, ROS1, LARGE1,
HGD, PDE8A, PATL1, F10, ADAMTSL1, FOXA2, LGR4, HECTD1, PRMT1, TBC1D15, KLC2, MVD, MSMO1, IREB2, GRK2, ESRRB, BSCL2, ALDH1A1, AKIRIN1, SLC22A3, SLC29A3, MON2, NADK2, CYP4F3, FER1L4,
VASH1, IDI1, FEN1, RAD51AP1, LCORL, ZNF22, RAB1C, KLB, CELF3, MEP1A, IQGAP2, AGFG2, FABP1, MAN1A1, SCGN, MTUS1, SCNN1B, VPS9D1, GSTO1, RPS6KB2, CHD7, DLK1, NCOA4, CHKA, BRAF,
ITIH2, SULT1C2, SLC38A3, FTL, PPP1CA, SLC6A11, FAM186A, DCUN1D4, DUSP9, ITPKA, CECR2, LMF1, APOC2, APOM, CDK1, IDE, PCDHB13, ACACB, PPP4R1, HTRA3, INHBE, SLC25A18, SLC35A2, PCDH12, ACACA,
ASGR2, CILP2, PC, CCNA2, TINF2, ARID3A, IFNAR2, RRBP1, MAPK8, ATP2B1, USP9Y, MTARC1, METTL6, RIMS3, HPCAL4, MAOB, ABHD5, ACAT2, SAT2, PZP, APOC3, SURF4, SULT1C4, MORF4L1, QDPR,
CIP2A, DCAF16, RXYLT1, CTNNAL1, PKHD1L1, RBP4, HUS1, A1CF, PROM1, DGKK, FLT4, IDH1, H1-1, ARSD, PCSK6, SEC23A, ABHD17B, BRF2, PROX1, SARAF, ACTR1B, CSPP1, KDM2A, SMTN, PPP6R2,
CKAP4, SLC39A14, MAP2K4, CEP192, CDC6, THUMPD3, CDCA7, FGFR3, SNED1, RAF1, MGAT4A, ZKSCAN5, PCDHB2, TMPPE, DNA2, SAPCD2, ELOVL6, TMEM141, ACSS2, NPTN, KIF13B, FKBP11, SLC25A20, CDC34, PSPH,
IGF2, RPS6KA2, HSD17B2, WNT16, GPAM, DENND4A, EEF2, MKLN1, SENP6, DCP2, AOAH, CACFD1, DAGLA, DCLK3, TMT1A, ALDH16A1, OSBP2, SLC47A1, HEATR5A, ARSL, CRISP3, PSME4
